Organism: Homo sapiens
Source: ChEA3 tissue library, other lower GI
Content: genes co-expressed with the factor in samples of this tissue

Co-expressed genes (300):
BAHD1, SH3BP1, CDK5R2, CDX1, PPP1R9B, TSPEAR, FOXC2, CAPN5, TBC1D14, RP11-1036E20.7, NKX2-2, OVOL1, PVALEF, ZBTB45P2, KCNIP2, FIGNL2, TMEM98, MAZ, NUTM2A, PCBP2, TRABD2B, E2F4, SPNS3, WFIKKN2, RP11-106M3.2,
NCK2, OS9, CERS2, VPS11, XKR7, GHRL, FBXL19, PDPK1, AMPD2, NEURL4, MLEC, ISL2, FOXL1, PTMAP2, AC213203.1, GREP1, FBP2, ABHD16A, REP15, RP11-903H12.5, TMEM238L, ADRB3, STRIP1, AC093724.2, TRPM5,
MYH2, MALL, RP11-274B21.12, FOXD3, CALML3, PDXDC1, CAPN3, PINK1, CPSF1P1, CHRNB2, PFN1P6, CHRM1, CADM3, FUT4, MYADML2, MAPKBP1, FOXN3, RAP1GAP2, ACTN3, AC092573.2, SKOR1, TCP10L3, SEC16B, RP5-875O13.7, PIK3R6,
NBPF1, LYZ, NBPF7P, IGHE, RAB44, RPS9P1, RP3-465N24.5, ZBTB45P1, CSPG4P13, SIGLEC17P, BEND3P3, AC090958.5, RETNLB, ACR, MYH1, SULT1A1, SULT1A3, XXBAC-BPG181B23.6, RP11-141C7.2, RP11-250H24.2, KRTAP5-2, NBPF4, PHB1P8, MGAT2, BPHL,
CYP4F23P, CTXN2, PTMAP4, FAM27B, PFN1P10, LGALS9B, C20orf204, IFNWP19, PRAC2, NBPF6, H2BP2, RP11-481L19.3, AC010642.2, ZBTB32, RP11-478C6.2, CMTM2, RP11-481L19.2, DNMT3L, NUP210P3, KRT89P, RPL12P14, ENPP7P2, RP11-403F21.4, SULT1A4, RP11-123K3.4,
ENPP7P7, AC027682.1, API5P2, RP11-141C7.5, FMO2, CPLX3, PFN1P3, RP11-343C2.9, RPL23AP1, RP11-723O4.3, RP11-1223D19.2, RP1-302G2.5, TRGV4, RP11-69H7.2, HNRNPA1P7, PFN1P9, CACNA1S, RHOBTB2, AC025263.3, FLVCR2, CTD-2575K13.6, CH17-478G19.2, RNF185, RP11-586K12.13, HMGN2P47,
RP11-23J9.6, RP11-505K9.4, RP11-690I21.3, MOXD2P, RFPL1, CEACAM20, IGKC, RP11-77K12.5, CDRT15, OR8T1P, CERS6, AL365273.1, HNRNPA1P33, TRBV27, VENTXP6, ANTXRLP1, ANTXRL, AC055876.1, ABCB1, RP11-756A22.7, SLC25A24P1, GPR79P, SNX18P2, ENPP7P3, AC073464.7,
HSFY2, PTCHD3P1, RP11-64D22.5, RP13-210D15.9, TRGV3, RBMY2EP, AC096579.13, PKD1L3, AP003419.11, RP11-440I14.4, BMS1P3, AC130709.1, RBMY2TP, ST3GAL1P1, TLX1, BMS1P7, FAM187B2P, AKR1C8, MT1CP, LRRC77P, AP002884.2, C5orf67, GS1-600G8.4, RP11-157L3.6, SIGLEC6,
PPP1R2P1, RP11-474N8.9, TMEM247, GOLGA7B, TRGV1, PFN1P4, RP11-382B18.5, RP11-15B24.3, PDZK1P1, LILRP2, R3HDM2, RP11-50E11.2, NIPA2P1, AF011889.5, RP11-84A14.6, HMGN2P20, CDRT15P1, OR10Y1P, AC010547.9, RP11-885B4.2, FADS2B, NLRP3P1, SPTLC1P1, POLDIP2, CRHBP,
RP11-741G21.1, BMS1P21, ALX3, CDR1, AC243587.1, HMGN2P5, NBPF5P, AC007228.8, BTG1P1, SLC6A21P, NPM1P43, RP11-403I13.9, RPS21P4, ENPP7P4, FAM25A, RP11-508N22.9, IMPA1P1, PGBD4P3, XX-FW81066F1.2, RP11-403P17.5, C3orf85, SPDYE18, RP11-404P21.9, OR5BK1P, HMGN2P28,
CTD-2547E10.6, HCG22, RP11-100G15.12, RNF2P1, SVIL2P, ACKR5, BP-2171C21.2, SCN4A, TRBV11-1, RP11-576N17.3, AC005779.2, ATXN3L, TRAC, IGKJ2, HNRNPA1P9, MGAM2, RP1-172N19.1, RP11-345F18.1, GS1-259H13.13, OR5BA1P, UBE2L2, CTC-250P20.2, AP005242.1, RP11-12A20.11, MSH5-SAPCD1,
RP5-1059H15.1, CICP4, GAPDHS, AC114737.3, RP11-17M15.2, FAM74A3, CALHM6, RP11-12A20.13, DEFB109B, PDZK1, UBE2L4, RP11-83J16.3, FAM25G, OR5BT1P, MED28P7, RP11-392E22.5, OR56B4, RP11-214K3.25, CTC-295J13.3, C14orf180, SLC38A3, OR8B1P, BRINP3, SLC25A24P2, RP11-96C23.11

Transcription factor: ZNF710 (zinc finger protein 710)
